# exopolyphosphatase activity (GO:0004309)

Organism: Homo sapiens
Source: miEAA, GO Annotations indirect mature

microRNAs (1):
- hsa-miR-218-5p
